GO term: glycerol catabolic process
Species: Aspergillus nidulans FGSC A4
Database: Gene Ontology annotations
Description: The chemical reactions and pathways resulting in the breakdown of glycerol, 1,2,3-propanetriol, a sweet, hygroscopic, viscous liquid, widely distributed in nature as a constituent of many lipids.
Identifier: GO:0019563
Synonyms: glycerol breakdown; glycerol catabolism; glycerol degradation
Parent terms: is a glycerol metabolic process; is a alditol catabolic process
Child terms with annotated genes: anaerobic glycerol catabolic process (1)
Aspect: biological process
Evidence codes: IBA biological aspect of ancestor; IEA electronic annotation

Genes annotated directly (3):
- ANIA_00034 (putative dihydroxyacetone kinase (DakA)): involved in, IBA; IEA
- ANIA_03916 (glycerol kinase): involved in, IEA
- ANIA_05589 (protein gcnA): involved in, IEA
